# RED1 (Red1p)

Organism: Saccharomyces cerevisiae
Source: TFLink, small- and large-scale evidence

Targets (275):
PUT2 CWH41 SHB17 IKI3 ERS1 BIT2 INM1 NAM2 RIM1 EFM2 IMD2 SSY1 CTR86 MEP3 FBA1 PLP1 ARG4 TY1B-GR2 PRB1 UBX7 TY1A-GR2 MAG2 TOG1 FMP32 RPL16A
GET1 BUD9 RRF1 AXL1 SIS2 MRPS28 CCT6 GAL2 SNQ2 MRPL31 SRP101 JAC1 NAP1 ICL2 ATE1 HHY1 RSC6 PAU7 GID8 TY5A TY1A-MR1 TY1B-ER2 RAD18 ECM15 LTP1
GIP3 CRD1 CLB2 DCP2 MXR2 ILV6 OST4 KIP1 RNQ1 AIM23 CDC39 TIF3 MRC1 RPS11A TY1A-ER2 LRE1 SMC6 TY1A-A URM1 PBN1 SED1 CIS3 HIS7 POF1 MDE1
TIM9 SRB8 AGA2 RFC2 PES4 FLO1 INO2 MF(ALPHA)1 BCK2 MLS1 CIT3 CCR4 TUS1 KIN3 TAF2 ROM2 RVS161 ACM1 PGD1 ENP1 HSK3 YOX1 ROG3 GSY1 ARO9
UTH1 PER1 IMG2 EST3 TRM13 MRI1 TY2B-C SAP185 GGA2 OSH6 AAD3 ARO10 SSK22 PRM9 YAT1 KGD4 TY1B-MR1 TRK1 TRL1 LEU2 MSH3 VAC14 TOM7 UIP5 IRC13
YIH1 FMP46 APT2 SAC1 GEX1 CBP6 IDH1 ATG10 APQ13 HIS4 SCL1 BPL1 SND1 SLS1 SAC6 GPI15 GPI11 RIM4 MRPL38 HMS1 GAL10 PAU6 TDA11 PCK1 NCE103
AIM29 STF2 MSN5 AVT1 GDB1 SPC3 AIM2 MDH2 FUS1 AHC2 ARC18 VAC17 MET14 ELO2 VBA3 RTG3 YAE1 ELO3 CMC1 PUT1 VTC2 RRP7 PUG1 CKB1 FCY21
TPO1 RPL41A OXP1 MST28 ASG7 SEO1 GAL1 SBH1 MCH5 SDC1 PYC1 HPM1 CIS1 RSB1 NUF2 RSA4 TRX3 HPA2 ECM23 SFG1 MMS1 SFT2 RPL33B ATG39 STL1
KIN82 SPO24 COS111 PAT1 BNA4 DOA1 BUD23 BST1 RRP6 GAT2 SEC2 KEL1 VMA9 TRK2 SKN7 CAK1 ISU1 CDC12 TAH1 FUB1 SCW11 HIR3 HXT12 HOL1 DAD1
SBE22 SNM1 PIB2 STT3 EMC5 MHR1 CDC50 POA1 PRX1 SPL2 PCM1 SDH6 PWP2 CPA1 SCC2 MIC27 KAP122 CSE2 EXO70 RBA50 TY2A-C EFR3 MPD2 BNA1 BIK1
CTT1 TY1A-JR1 CPR3 SND2 COX8 MRPL19 TLG1 SPC29 URA1 SGF29 TPD3 PUS5 CEF1 CHK1 SMC3 IMG1 CDC15 ARE1 COX7 RGS2 EMC6 TY1B-JR1 MRPL15 PEX15 SNA2
